myoblasts
Homo sapiens, Harmonizome dataset Phosphosite Textmining Biological Term Annotations

Set type: biological term
Association: protein-biological term associations by occurrence of biological term in abstracts of publications describing phosphosite on protein
Measurement: association by text-mining

Genes (81):
- ACACA (acetyl-CoA carboxylase alpha)
- ADAM17 (ADAM metallopeptidase domain 17)
- AHNAK (AHNAK nucleoprotein)
- AKT1 (AKT serine/threonine kinase 1)
- ANKRD2 (ankyrin repeat domain 2)
- APPL1 (adaptor protein, phosphotyrosine interacting with PH domain and leucine zipper 1)
- ATM (ATM serine/threonine kinase)
- CASQ1 (calsequestrin 1)
- CCND1 (cyclin D1)
- CCND3 (cyclin D3)
- CDK2 (cyclin dependent kinase 2)
- CDK5R1 (cyclin dependent kinase 5 regulatory subunit 1)
- CDKN1A (cyclin dependent kinase inhibitor 1A)
- CDKN1B (cyclin dependent kinase inhibitor 1B)
- CELF1 (CUGBP Elav-like family member 1)
- CHEK2 (checkpoint kinase 2)
- CLASP2 (cytoplasmic linker associated protein 2)
- CNN3 (calponin 3)
- CREB1 (cAMP responsive element binding protein 1)
- CRYAB (crystallin alpha B)
- DAG1 (dystroglycan 1)
- EIF2B5 (eukaryotic translation initiation factor 2B subunit epsilon)
- EIF4E (eukaryotic translation initiation factor 4E)
- EIF4EBP1 (eukaryotic translation initiation factor 4E binding protein 1)
- EIF4G1 (eukaryotic translation initiation factor 4 gamma 1)
- EP300 (EP300 lysine acetyltransferase)
- FGFR1 (fibroblast growth factor receptor 1)
- FLNC (filamin C)
- FSCN1 (fascin actin-bundling protein 1)
- GSK3A (glycogen synthase kinase 3 alpha)
- GSK3B (glycogen synthase kinase 3 beta)
- H2AX (H2A.X variant histone)
- H3-3B (H3.3 histone B)
- HDAC4 (histone deacetylase 4)
- HDAC5 (histone deacetylase 5)
- HDAC9 (histone deacetylase 9)
- HSPA5 (heat shock protein family A (Hsp70) member 5)
- HSPB1 (heat shock protein family B (small) member 1)
- ID2 (inhibitor of DNA binding 2)
- IRF2BP2 (interferon regulatory factor 2 binding protein 2)
- IRS1 (insulin receptor substrate 1)
- ITGB1 (integrin subunit beta 1)
- IWS1 (interacts with SUPT6H, CTD assembly factor 1)
- KCNJ2 (potassium inwardly rectifying channel subfamily J member 2)
- KHSRP (KH-type splicing regulatory protein)
- LMNA (lamin A/C)
- MAPK1 (mitogen-activated protein kinase 1)
- MAPK14 (mitogen-activated protein kinase 14)
- MAPK3 (mitogen-activated protein kinase 3)
- MEF2C (myocyte enhancer factor 2C)
- MEF2D (myocyte enhancer factor 2D)
- MKLN1 (muskelin 1)
- MTOR (mechanistic target of rapamycin kinase)
- MYOD1 (myogenic differentiation 1)
- NES (nestin)
- NFATC4 (nuclear factor of activated T cells 4)
- NGEF (neuronal guanine nucleotide exchange factor)
- PAX3 (paired box 3)
- PDPK1 (3-phosphoinositide dependent protein kinase 1)
- PGRMC1 (progesterone receptor membrane component 1)
- PPP1R12A (protein phosphatase 1 regulatory subunit 12A)
- PRDX6 (peroxiredoxin 6)
- PRKAA1 (protein kinase AMP-activated catalytic subunit alpha 1)
- PRKAA2 (protein kinase AMP-activated catalytic subunit alpha 2)
- PRKCE (protein kinase C epsilon)
- PTK2 (protein tyrosine kinase 2)
- RANBP2 (RAN binding protein 2)
- RB1 (RB transcriptional corepressor 1)
- RPS27 (ribosomal protein S27)
- RPS6 (ribosomal protein S6)
- RPS6KB1 (ribosomal protein S6 kinase B1)
- SHC1 (SHC adaptor protein 1)
- SIK1 (salt inducible kinase 1)
- SLC2A1 (solute carrier family 2 member 1)
- SMAD9 (SMAD family member 9)
- SMARCD3 (SWI/SNF related BAF chromatin remodeling complex subunit D3)
- SPRY2 (sprouty RTK signaling antagonist 2)
- SRF (serum response factor)
- STIM1 (stromal interaction molecule 1)
- TP53 (tumor protein p53)
- YAP1 (Yes1 associated transcriptional regulator)
